Simple Columnar Epithelial cell - Large Intestine
Homo sapiens, Enrichr library HuBMAP ASCTplusB augmented 2022

Set type: marker genes of a cell type
Resource: https://hubmapconsortium.github.io/ccf-asct-reporter/

Genes (101):
- RP11-272L13.4
- RP11-272P10.3
- RP11-292B8.2
- RP11-291L22.9
- RP11-272G22.3
- RP11-271K11.5
- RP11-274B21.1
- RP11-272L13.2
- RP11-293G6__B.8
- RP11-28O3.1
- RP11-292I17.1
- RP11-274B21.12
- RP11-274B21.5
- RP11-291L19.1
- RP11-291O7.1
- RP11-290D2.5
- RP11-288G3.4
- RP11-291C6.1
- RP11-281O15.7
- RP11-290L1.6
- RP11-286B5.1
- RP11-271K11.1
- RP11-281B1.2
- RP11-288G3.3
- RP11-293K19.1
- RP11-286N22.8
- RP11-274E7.1
- RP11-273P3.1
- RP11-274B18.3
- RP11-272J7.6
- RP11-281J9.1
- RP11-285M22.2
- RP11-290I21.2
- RP11-274E7.2
- RP11-274B21.4
- RP11-288H12.3
- RP11-272G22.2
- RP11-290L1.4
- RP11-290L7.5
- RP11-270B14.1
- RP11-286H14.4
- RP11-293D9.2
- RP11-284B18.3
- RP11-292K15.1
- RP11-293B7.1
- RP11-272M24.2
- RP11-286H14.2
- RP11-293F5.8
- RP11-281O15.5
- RP11-288C17.3
- RP11-293I14.2
- RP11-294C11.3
- RP11-286H14.1
- RP11-285A15.1
- RP11-284L19.1
- RP11-294C11.11
- RP11-288D15.1
- RP11-293B20.2
- RP11-274B21.3
- RP11-289I10.3
- RP11-291H24.1
- RP11-287J9.1
- RP11-292K15.2
- RP11-270L13.1
- RP11-271C24.3
- RP11-274J15.2
- KRT7 (keratin 7)
- RP11-294C11.1
- RP11-290L7.3
- RP11-281P11.1
- RP11-281H11.2
- RP11-289E15.1
- RP11-289K10.1
- RP11-270M14.1
- RP11-274B21.2
- RP11-274B21.13
- RP11-283C24.2
- RP11-270C12.3
- RP11-289A15.1
- RP11-272G22.1
- RP11-284H12.1
- RP11-290P14.2
- RP11-28B23.1
- RP11-294C11.10
- RP11-281O15.2
- RP11-293A21.2
- RP11-290H9.2
- RP11-290O12.1
- RP11-271K11.6
- RP11-282M16.1
- RP11-270F18.2
- RP11-274E6.1
- RP11-287D1.3
- RP11-287F9.1
- RP11-288E14.2
- RP11-288K12.1
- RP11-290L1.7
- RP11-289I10.2
- RP11-288C17.1
- RP11-28P17.3
- RP11-282M24.1
